abnormal hypodermis fat layer morphology
Mus musculus, Mouse Genome Informatics, Mammalian Phenotype annotations of single-gene genotypes

any structural anomaly of the superficial portion of the subcutaneous tissue which is specialized for fat storage

Identifier: MP:0011156
Synonyms: abnormal hypodermal fat layer morphology; abnormal panniculus adiposus morphology; abnormal subcutaneous fat layer morphology
Parent terms: is a abnormal white adipose tissue morphology; is a abnormal hypodermis morphology
Child terms with annotated genes: abnormal subcutaneous adipose tissue amount (124)

Genes whose perturbation gives this phenotype (3):
- Prmt3 (protein arginine N-methyltransferase 3): Prmt3<tm1a(EUCOMM)Wtsi>/Prmt3<tm1a(EUCOMM)Wtsi> PMID:25340873
- Bscl2 (BSCL2 lipid droplet biogenesis associated, seipin): Bscl2<tm1.2Gliu>/Bscl2<tm1.2Gliu> PMID:21551454
- Aldh18a1 (aldehyde dehydrogenase 18 family, member A1): Aldh18a1<tm1a(KOMP)Wtsi>/Aldh18a1<+> PMID:25340873

Further genes annotated to more specific terms (123):
B4galt1, Ewsr1, Lepr, Dsg4, Atm, Adamts17, Igf2bp2, Hsd11b1, Fbn1, Lbr, Zmpste24, Fabp5, Efemp1, C1qtnf1, Ccdc3, Lmna, Alkal2, Arhgap1, Phf2, Gabbr1, Zfp469, Dhcr24, Polg, Lztfl1, Cby1,
Lipe, Bag3, Pgf, Sik3, Stim1, Brca1, Kl, Krt71, Ninj2, Lipa, Gip, Zfp36, Pkp1, Col5a3, Pparg, Mtfmt, Tk2, Gatm, Sirt6, Ap1s2, Leprot, Pnliprp1, Bub1b, Cav1, Dsg3,
Samd4, Steap4, Mpv17, Lef1, Sra1, Pon3, Smtn, Pycr2, Rassf9, Aktip, Plin2, Dguok, Plin1, Cidec, Rln3, Sh3pxd2b, Csf2, Sh3kbp1, Cdkal1, Chd2, Itprid2, Mir378a, Ptpn11, Ikbkg, Cisd2,
Sirt7, Kcnj11, Sertad2, Ppard, Osmr, Pou3f2, Bmal1, Ebf1, Pik3r1, Insig1, Mpzl3, Rps9, Maf1, Hnf1a, Lypd3, Trp53, Hells, Acacb, Mcoln1, Ercc1, Hat1, Lpo, Arhgap5, Twist2, Gcgr,
Mapk8, Arv1, Pdyn, Cnot3, Psmb10, Mbd5, Ins2, Dgat2, Pnpla7, Terf2ip, Trpv1, Sqstm1, Gucy2c, Angptl2, Prlh, Tgfb1, Lncpint, Serpine1, Ccdc92, Fmo5, Snrk, Cnot6l, Agpat2
